Organism: Homo sapiens
Source: Harmonizome dataset NURSA Protein-Protein Interactions
Set type: interacting protein
Association: protein-protein associations by co-occurrence of proteins in complexes recovered using IP-MS
Measurement: protein complex by immuno-precipitation followed by mass spectrometry

Genes (6):
- MED27 (mediator complex subunit 27)
- MED17 (mediator complex subunit 17)
- MED24 (mediator complex subunit 24)
- MED30 (mediator complex subunit 30)
- MED1 (mediator complex subunit 1)
- MED14 (mediator complex subunit 14)

Gene set: MED8
mediator complex subunit 8. This gene encodes a protein component of the mediator complex, which aids in transcriptional activation through interaction with RNA polymerase II and gene-specific transcription factors. The encoded protein may also function in ubiquitin ligation and protein degradation. Alternatively spliced transcript variants encoding multiple isoforms have been observed for this gene. [provided by RefSeq, Jan 2013] (NCBI Entrez Gene Database, 112950)
Link: http://www.ncbi.nlm.nih.gov/gene/112950
